Transcription factor: DLX1 (distal-less homeobox 1)
Species: Homo sapiens
Database: ChEA3 tissue library, breast
Content: genes co-expressed with the factor in samples of this tissue

Co-expressed genes (300):
DLX2, CLVS2, RP11-357E16.1, CHGB, GLRB, SYNPO2L, MAGEF1, DNAJC12, RPS4Y1, FKBP3, SPDEF, UBL3, ENSA, GALNT12, DNASE2B, HOXC13, FOXA1, PPP2R2C, HOXC11, NDUFB10, CGREF1, KAZALD1, SCUBE2, TBC1D30, ADAM29,
LYSET, ERGIC1, MOAP1, DIO1, IL17D, PKIB, CFAP47, CREB3L4, TDH, NT5DC1, LYSMD2, TIMELESS, STRA13, RBBP7, DNAJC22, CYFIP2, AKR7A3, MEGF10, ABHD17C, MRPS34, GNPNAT1, CACNA2D3, TMEM106C, XKRY, NIPSNAP1,
NUDT16L1, FAM174B, FAM120AOS, MRFAP1L1, IGHV1OR16-4, HSFY3P, BMP7, SPR, SLC35A1, MSX2, MDH2, SYNGR2, CPE, CFAP95, GGCT, EID1, BAMBI, PRMT6, EIF2B5, RFC3, MCRS1, DNPEP, APH1A, ZNF239, AC007562.1,
NCBP2, NPY, HSD17B10, RGS5, SRSF9, HMGN1, CDK4, SRP54, MAP7, NHP2, CHAD, YIPF1, XXBAC-BPG248L24.10, AAMP, CH507-9B2.3, NFYB, SLC25A38, HS6ST2, GTF3A, GYG1, RPS2P5, PRKACB, ATPAF1, JPT2, RP11-328P23.3,
G6PD, C17orf58, ATP2C2, PRPF39, AKT1, KIF5C, XKRYP7, ZBTB42, TM7SF2, NUCB2, RAB1B, MYBL2, RAB17, STOX1, MRFAP1, RAB15, NQO1, CDHR3, PCBP2, TUFM, XBP1, TDG, PDZPH1P, RP11-468E2.1, SLC43A1,
ANAPC13, FRAT2, PON3, DCLRE1B, GOLGA5, IFI6, EPCAM, GSR, THOC7, PEX7, TSTD1, ZNF48, AP2M1, CLPSL2, HNRNPAB, UBR7, CORO1B, ARF3, SAPCD2, PPT1, ATXN7L3B, CNTN6, SLITRK6, ATP5MC2, GPHRB,
GNG13, NUDT12, HMGN2, CBLN2, SMKR1, DHRS13, PCDHA6, GPR160, PRYP1, AIFM1, CBS, UBE2QL1, STARD10, PRRT3, LEO1, PFN2, RUSC1, GOLT1A, DCXR, ATP5F1B, TOR3A, GPR27, MAZ, TMEM9, RELL2,
GOLPH3L, MBIP, RAB39B, SLC19A2, EAPP, PROSER1, DCTPP1, DDX23, HTR2C, TMED3, MRPL28, DDX3Y, LAPTM4B, ASCL2, LRRC73, AAGAB, PSPC1, PIERCE1, CBX2, BBS4, UBP1, TARBP2, TSFM, ATIC, RMI2,
XPOT, TIMCC, ATP6V1G1, NDUFB9, ZNF174, MANEAL, DYNLL2, CDC50B, COA4, KCNK13, PRPF19, CYP2J2, SIAH2, SOX12, IFT43, GSE1, CNOT11, GNB2, SEPHS2, UBFD1, TMEM205, TPT1, CBFA2T3, HMCES, CCDC170,
AGR3, HPN, RP11-288C17.1, CEP15, PYCR1, PPM1H, BCAS2, SYBU, RPS2, P2RY6, VTI1B, ESRP2, KDM5D, MCM7, DEGS2, TMEM47, TMEM45B, SLC25A39, DNAJA3, COPG1, TMEM183A, E2F6, ETFA, RFC2, C11orf52,
ASMTL, GON7, POLR2H, PEBP4, USP10, SNRPD3, SPIN3, TBX2, TRAPPC6B, PRR13, ROBO2, CYB561, SNRNP25, DLX3, SKIC8, PTPA, TAF11, JTB, FREM2, ZDHHC23, CBX8, PCCB, PCDHB8, EIF2AK1, ZNF664,
UBTF, UFSP1, ATP6AP1, TYW2, ZNF629, HNRNPF, MTHFD2, GPR143, TMEM125, GRIA2, TSPYL4, ZBTB12, ERP29, ZBTB2, SIAH3, TBL1X, CERS2, IMP4, ACSS3, PABIR2, PSMD6, H1-0, HOXD12, ALKBH1, CFAP298
